Gene list: Disuse Osteoporosis
Species: Homo sapiens
Database: Harmonizome dataset DisGeNET Gene-Disease Associations
Link: https://www.disgenet.org/browser/0/1/0/C0152256
Set type: disease
Association: gene-disease associations curated from genetic association studies
Measurement: genetic association by data aggregation from genome-wide association and other genetic association studies

Genes (11):
- TNFRSF11B (TNF receptor superfamily member 11b)
- SMN1 (survival of motor neuron 1, telomeric)
- BCL2 (BCL2 apoptosis regulator)
- RSPO1 (R-spondin 1)
- SMN2 (survival of motor neuron 2, centromeric)
- RUNX2 (RUNX family transcription factor 2)
- DNMT1 (DNA methyltransferase 1)
- BEST1 (bestrophin 1)
- LGR4 (leucine rich repeat containing G protein-coupled receptor 4)
- DMD (dystrophin)
- DKK4 (dickkopf Wnt signaling pathway inhibitor 4)
